abnormal conjunctiva goblet cell number
Mus musculus, Mouse Genome Informatics, Mammalian Phenotype annotations of single-gene genotypes

aberration in the number of the mucin-secreting cells found on the conjunctival epithelium; changes in goblet cell numbers are associated with alterations in tear mucin level

Identifier: MP:0013462
Synonyms: abnormal conjunctival goblet cell count; abnormal conjunctival goblet cell number
Parent terms: is a abnormal conjunctiva goblet cell morphology
Child terms with annotated genes: decreased conjunctiva goblet cell number (2)

Genes whose perturbation gives this phenotype (1):
- Thbs1 (thrombospondin 1): Thbs1<tm1Hyn>/Thbs1<tm1Hyn> PMID:19700744

Further genes annotated to more specific terms (1):
Nfkbiz
